Secondary motor area, layer 6a
Mus musculus, Enrichr library Allen Brain Atlas

Set type: genes expressed above or below the brain average in a brain structure
Resource: http://www.brain-map.org/

Up-regulated or higher (301):
Abcb7, Abcc12, Abcd1, Abcf2, Actr8, Acvr1b, Adam15, Adgrf1, ADSS, Afap1l1, Aimp1, Antxrl, Apbb1, Arf4, Asap2, Asb7, Atp2a2, Atp6v1h, Atrx, Babam2, Bicdl1, Bltp3b, Bpnt1, Bsn, C12ORF45,
C15ORF39, C15ORF40, C17ORF59, C17ORF75, C19ORF68, C4ORF46, C9ORF41, Cacnb4, Cadm2, Ccdc124, Ccl5, Ccnc, Cct6a, Cd2ap, Cd300lb, Cdc37l1, Cdh10, Cdipt, Cdk12, Cdk13, Cenpi, Cetn2, Cfap251, Chmp3, Chrna2,
Clcf1, Clcn2, Clk3, Cnga1, Cnrip1, Cpne8, Creg2, Crkl, Ctbs, Cul4a, Cyfip2, D130043K22Rik, Dclre1c, Dennd4b, Dennd5b, Dhdds, Dip2b, Dkk3, Dlst, Dnajc13, Dnttip1, Doc2a, Dpp9, Dpy19l1, Dr1,
Drc2, Dsg3, Dusp3, Dusp7, Dyrk2, Ebi3, Egfl7, Eif2b5, Ephb6, Ezh1, Faf2, Fam117b, FAM205A, Fbxl2, Fer, Fgf9, Fhod3, Flrt1, Frmpd4, Fubp3, Gadl1, Gfod2, Gfra2, Gins1, Gipc1,
Gk5, Gmpr, Gnl1, Gpr176, Grip2, Grk6, Grm3, Gstm3, H1f3, Hdlbp, Hgs, Hip1r, Hivep1, Hs3st2, Hspa4, Hspbp1, Htatip2, Htr2a, Htt, Ift54, Imp4, Inppl1, Irgq, Itgad, Kcna6,
Kcnq5, Kdm1a, KIAA1462, KIAA1549L, KIAA1715, Klk9, Krt80, Lactb2, Leng9, Lratd2, Lrfn3, Ltk, Marchf5, Mb, Mbd4, Mbd5, Mbip, Mcrip1, Med11, Meis3, Mettl9, Mical3, Mphosph10, Mphosph9, Mrpl38,
Mrpl48, Msl3, Msx2, Mtr, Myl4, Myo5a, N4bp3, Naa25, Nadk, Nanog, Ncbp2, Ncf4, Ndst1, Ndufa12, Ndufa2, Ndufc2, Nipsnap2, Nlgn1, Nol4, Nphp1, Ntaq1, Ntm, Nubp1, Nudt18, Nudt4,
Numa1, Opa3, Oplah, Pa2g4, Pak5, Pcnp, Phrf1, Pmpca, Polr3h, Ppa1, Ppid, Ppm1k, Ppp2r2c, Ppp6c, Prickle1, Psip1, Psma1, Psmb6, Psmd1, Ptgs1, Ptp4a1, Ptp4a3, Ptpn11, Ptpn23, Rab11fip4,
Rab33a, Rab39b, Ralbp1, Rapgef1, Raph1, Rbm18, Rer1, Ric3, RNF113A, Rnf114, Rnf186, Sag, Rnpep, Rptor, Rxfp2, S1pr3, SAA2-SAA4, Satb1, Scrn1, Sec24c, Secisbp2l, Sel1l, Serinc2, Setd1a, Sft2d1,
Sfxn3, Sgtb, Sh3bgrl3, Slc1a2, Slc30a5, Slc35b4, SLC35E2B, Slc3a2, Slc61a1, Slfn5, Slpi, Smc6, Smpd1, Smyd3, Smyd5, Snw1, Snx13, Sox8, Spock1, Srpx, Ssbp3, Ssr2, St6gal2, Stk11, Sulf2,
Susd5, Svop, Syf2, Tada3, Taf15, Tbc1d24, Tex28, Tgfb1, Tjp1, Tmed9, Tmeff1, Tmem151a, Tmem45a, Tmem59, Tmem63c, Tmem64, Tmem74, Tmem94, Tnfrsf11a, Tnpo2, Tomm34, Trak2, Trim21, Tubgcp6, Tyrobp,
Ube2d1, Ube2e2, Ubxn6, Ulk3, Usp12, Usp14, Usp32, Vapa, Vmp1, Vps4b, Wipf2, Wipi2, Wnt10a, Wwc1, Xpnpep1, Yipf1, Zbtb7a, Zfp143, Zfp260, Zfp287, Zfp637, Zfp64, Zfyve21, Zmat2, ZNF43,
ZNF91

Down-regulated or lower (300):
Eml6, Lrrc1, Pard3, Adi1, Nts, Cp, Nuak2, Txnip, Lmo1, Med8, Ets1, Carns1, Tmub1, Fgb, Tppp3, Ngb, Dpysl4, Tmem219, Klhl25, Drd2, Copb2, Mageb18, Slc18a1, Plxnc1, Aimp2,
Lamb2, Cela1, Dscam, Rhod, Tbc1d4, ZNF362, Glo1, C1ORF228, Slc29a1, C1ql2, Med31, Fbln1, Haus8, Atp13a4, Or51a7, Aldh9a1, Chpt1, Parva, Gkap1, Necab2, Ebf3, Dtna, Pappa2, Atp11a, Plod1,
UGT2B28, Nutf2, Sytl3, Mrpl35, Tacr3, Atf3, Sdc2, Cdkn2d, Il1r1, Agpat2, Sdc4, Adamtsl1, Fam76b, Slc27a2, Cfap65, Nlrp5, Ttll3, Gal, Crtap, Prr5l, Ccdc137, Slc43a1, Tbrg4, Prdx6, Card9,
Msto1, Adgrg4, Znhit6, Ptpn18, Nup43, Astl, Slc5a3, Mettl22, Lgals8, TAS2R1, Cldn10, Zfhx3, Serping1, Hepacam, Cstb, Srpra, Gfi1b, Pofut2, Nubpl, Tmem205, C6ORF165, Art4, Lim2, Vpreb3, Calb2,
Vma22, Gfap, Grap2, Elmo3, Commd8, Kcnj16, Irf1, Hoxd8, Abhd5, Kcne2, Clic6, Qprt, Peg10, Ankrd35, Slc39a12, Dlk1, Rcan3, Pla2g7, Stat3, Cysltr1, Sema3b, Ucp2, Il17rb, Il22ra1, Crybg3,
Zdhhc20, Mmp9, Itih5, Mylk, Knl1, Ift52, Tmem176a, Aox1, Yars1, Olfml1, Slc41a3, Krt25, Slc36a4, Pif1, Snx22, Vwa1, Cryba1, Pdk4, Anxa2, Pacrgl, C11ORF53, Itgb1bp1, Zbbx, Ciao1, Carhsp1,
Spink8, Oprm1, Clcn5, Selenop, Dgkk, Mettl21a, Cul7, Creb5, Prss37, Btd, Acoxl, Rec8, Oaz2, Rcl1, Edaradd, Grb10, Sema3d, Tmem125, Dbi, Fam178b, Sass6, Shmt2, Slc16a6, Myo1f, Lrrc69,
Baiap3, Hmgcs2, Isl1, Fgf21, Rbm47, Kif5b, Fshb, UGT1A3, Gdpd2, Rxrb, Ndufaf1, Alox5ap, Me2, Mapk12, Vwf, Agfg2, Rcbtb2, Fnta, Ccdc78, Rab27a, Cnmd, Cgrrf1, Txnrd2, Nr2e3, Zfp521,
Mob3b, Tulp4, Glra3, Lat, Esyt1, Smtn, Cndp1, Gphn, Galr1, Mmel1, Tmem207, Slc22a6, Pax6, C2ORF61, Cxcl10, Prelp, Cep350, G3bp1, Slc4a4, Slc4a2, Sox13, Lck, Plcd4, Aif1l, Tmem63a,
Galnt1, Mex3a, Pigt, Zfp423, Isoc1, Accs, Fign, LOC100507656, Col11a1, Hopx, Pcsk6, Pgm3, Orc3, Tmco4, Tmprss6, Birc7, Pycr3, Gabrq, Cachd1, Lyzl1, Trpm3, Nfkbie, Peli2, Lrrc42, Islr,
Tnk1, Lmbr1l, Commd5, Cav1, Zbtb20, Dgka, Prlr, Aldh18a1, Clrn3, Parvg, Ppcs, Spon2, Timm50, Shh, C14ORF37, Cdk20, Mgarp, Ccl24, Nrf1, Tram2, Aqp4, Nfil3, Sparc, Slc6a11, Id4,
G6pc1, Cdh17, Prkca, Zfp750, Slc9a3, MGC50722, Qpct, Blmh, Rufy4, Gltp, Lrig1, Plaat3, S100a16, Ecel1, Katna1, Col5a2, Col9a1, Gpr108, Slc6a9, Izumo3, Ece2, Gckr, Ak8, Atp4a, Ankfn1
